Gene list: PMC7674452-41598 2020 76891 MOESM1 ESM.xlsx-Enrichment Down-Reg genes-Unnamed 12
Species: Homo sapiens
Database: Enrichr library Rummagene signatures
Study: PMC7674452
Set type: gene sets mined from supplementary tables of open-access papers
Resource: https://rummagene.com/

Labelled down (42):
AGPAT4 AMPH AP2A2 ATP5F1B ATP5MC3 ATP6V0A1 ATP6V0E2 ATP6V1F ATP6V1G1 CAMK2G CDC42 CFL2 DNM1 GAPDH GNB5 GNG3 GYG1 IDS INPP4A MAPK1 MAPK10 NDUFB2 PAFAH1B1 PGK1 PLCB1
PPP2CA PRKACB PRKAR2B PSMB4 PSMC1 PSMC2 PSMD1 PSMD2 PSMD4 SCN3B SLC25A12 SLIT1 TSPYL1 TSPYL6 TUBA1B UQCR10 YWHAZ
